Organism: Homo sapiens
Source: miEAA, miRPathDB WikiPathways mature

microRNAs (2):
hsa-miR-125a-5p, hsa-miR-30a-5p

microRNA set: Gamma-Glutamyl Cycle for the biosynthesis and degradation of glutathione including diseases
